# ATPase-coupled intramembrane lipid carrier activity

Organism: Aspergillus nidulans FGSC A4
Source: Gene Ontology annotations
Aspect: molecular function
Evidence codes: IBA biological aspect of ancestor; IEA electronic annotation

Catalysis of the movement of lipids from one membrane leaflet to the other, driven by ATP hydrolysis. This includes flippases and floppases.

Genes annotated directly (3):
- ANIA_02011 (aminophospholipid-translocating P4-type ATPase DNF3): enables, IBA; IEA
- ANIA_06112 (aminophospholipid-translocating P4-type ATPase DRS2): enables, IBA; IEA
- ANIA_06614 (aminophospholipid-translocating P4-type ATPase NEO1): enables, IBA; IEA

Identifier: GO:0140326
Parent terms: is a intramembrane lipid carrier activity; is a ATP-dependent activity
Child terms with annotated genes: floppase activity (1)
